Therapeutic Target Database, clinical trial target

Drugs by highest clinical status
Phase 2: Omilancor
Phase 1: LABP-104

Function: Necessary for abscisic acid (ABA) binding on the cell membrane and activation of the ABA signaling pathway in granulocytes. {ECO:0000269|PubMed:19667068}.
Synonyms: Testis-specific adriamycin sensitivity protein
Gene: LANCL2
Target: LanC-like protein 2 (LANCL2)
